# traversing start control point of mitotic cell cycle

Organism: Rattus norvegicus
Source: Gene Ontology annotations
Aspect: biological process
Evidence codes: ISO sequence orthology

A cell cycle process by which a cell commits to entering S phase via a positive feedback mechanism between the regulation of transcription and G1 CDK activity.

Genes annotated directly (2):
- Mdm2 (MDM2 proto-oncogene): acts upstream of or within, ISO
- Mtbp (MDM2 binding protein): acts upstream of or within, ISO

Identifier: GO:0007089
Parent terms: is a positive regulation of G1/S transition of mitotic cell cycle
